# ZNF512 (zinc finger protein 512)

Organism: Homo sapiens
Source: ChEA3 tissue library, colon
Content: genes co-expressed with the factor in samples of this tissue

Co-expressed genes (300):
RP11-266K4.1, RP11-23J9.7, RP3-465N24.5, CTD-2313N18.7, HMGB1P35, RP11-369J21.13, AC213203.1, IFITM4P, RP11-403I13.9, DEFB109D, ANTXRLP1, CTC-295J13.3, TRGV1, RPSAP41, GLUD1P6, RP1-172N19.1, AC131097.4, RP11-690I21.3, OR5BK1P, DASS-23B5.1, TTC36, CTXN2, ENPP7P3, DEFB109B, RP11-403I13.4,
OR2A1, RP11-382B18.5, RP11-885B4.2, HMGN2P47, PPP1R2P1, RP11-157L3.6, PGBD4P3, GPR79P, GIMD1, PFN1P3, CTD-2207L17.1, RP11-481L19.3, RP11-23J9.6, PFN1P6, MOXD2P, DEFB131A, RP3-511B24.5, ENPP7P7, RP11-15B24.3, RP11-84A14.6, RP11-119D9.4, RP11-303G3.6, NBPF5P, PRSS51, AC007228.8,
ERLEC1P1, SPINK7, RP11-433C9.3, AC144568.4, OR52H2P, RP11-403P17.5, PDZK1P1, OR8T1P, AC018804.6, RP11-262H14.11, RP11-481L19.2, AC090958.5, RP13-210D15.4, RP11-204M4.2, RP11-141C7.5, AC016582.2, MED28P7, AP002884.2, RFPL1, AC009120.3, AC025263.3, XX-FW81066F1.2, PFN1P4, SPDYE18, AC010642.2,
HMGN2P38, AC130709.1, FAM25BP, RP11-64D22.5, BMS1P7, HMGN2P35, AC004381.8, BP-2171C21.2, RP11-12A20.11, AP005242.1, RP11-74M13.5, RP11-553K23.2, CLDN34, C5orf67, SERTM2, AC092835.2, RPL13P6, ULK4P2, PTP4A1P6, SULT1A3, RP13-210D15.9, FAM25G, CEACAM20, NUP210P3, RP11-1221G12.2,
MRPL35P3, HSFY2, FAM238A, PARP4P3, RP11-508N22.9, KCNK4, AC005779.2, FAM25A, DEFB109A, OR5AH1P, ST3GAL1P1, GOLGA8M, HCG22, RP5-937E21.8, AC073135.8, CICP6, GRIFIN, UOX, ENPP7P2, CPLX3, KRT73, RP4-614O4.11, ZNF839P1, ENPP7P1, STRIP1,
RAB40AL, AC114737.3, RP11-98L12.2, MGAM2, RP11-192I24.1, ENPP7P4, CYP4A26P, ZNF705A, TDH, ETDB, CD99P1, RP11-50E11.2, OR6E1P, UBE2Q2P11, RP11-343C2.9, PFN1P10, AC007283.4, BMS1P3, GABARAPL3, RP11-343C2.7, MIPEPP3, AC010547.9, ACOT6, KRT89P, CR848007.2,
SMURF2P1, SIGLEC22P, RP11-100G15.12, RP11-1223D19.1, RP11-214K3.25, KIF28P, RP11-6B6.3, VPS11, ZCCHC18, CTD-2547E10.6, RP11-402G3.5, RP4-777O23.3, ANKRD18CP, CCDC179, RP11-727A23.8, PFN1P8, OR52V1P, RP11-404P21.9, CDRT15, RP11-551L14.8, NUPR2, NIPA2P1, RAB28P5, RP11-474N8.9, RP11-586K12.13,
TEX21P, RP11-55J15.2, ZNF883, ABCB1, RP11-392E22.5, PZP2P, MRPS6P2, GLUD1P2, PPP1R2P2, RP11-402G3.3, AC055876.1, HMGN2P27, RP11-495P10.10, CLEC20A, CSPG4P13, RP11-106M3.2, RP13-33H18.1, RPS21P4, NUS1P2, PLGLA, BMS1P4, PTCHD3P1, CTC-250P20.2, RP11-206L10.8, RP11-69H7.2,
SLC25A24P1, BMS1P2, MISFA, ADAM20P1, RP11-123K3.4, HCG27, RBMY2EP, RP11-248C1.3, RP11-113C12.4, CEP164P1, SLC6A21P, RP11-100G15.10, ZFP92, RNF126P1, RP11-440I14.4, CTC-459F4.6, NKX2-2, SCAMP1, RP11-330M2.4, TRIM26BP, GS1-124K5.8, RPL23AP34, ACR, KIZ, CCDC192,
OR14A2, LGALS9DP, TRIM17, AC023908.1, ALG1L2, CH17-478G19.2, ATE1OSP, FBP2, FAM86HP, IMPA1P1, RP11-505K9.4, RP11-894J14.5, CCL27, ALX3, GPR61, CSPG4P5, PGA5, HNRNPA1P62, FAM90A2P, RP11-12A20.13, UBE2L2, RP11-231C14.6, AC073464.7, RP5-875O13.6, RP11-340E6.1,
RP11-741G21.1, SNX18P26, TMED11P, OR7E13P, RP11-111F5.5, RP11-475I24.9, MT1CP, FAM27D1, SMIM10L2B, TRAJ53, GJA9, DCST1, LILRP2, AC007875.2, LDC1P, RP11-58C22.1, KRTAP5-2, SPTLC1P1, AL450992.6, YTHDF3, LA16C-306E5.2, U82670.9, FAM187B2P, RP11-353N4.5, RP11-295P9.13,
RP11-346J10.2, RP11-834C11.7, NPPA, RPL7P42, HMGB3P20, RP4-533D7.3, CALR4P, ACKR5, PDXDC2P, TPBGL, ZNF550, RP11-403F21.4, RP11-453E17.3, AC000095.12, RP11-141C7.2, BTNL10P, CLVS2, RP1-302G2.5, RP13-512J5.1, GCSHP3, DLGAP2, GS1-259H13.13, NPIPB1P, FAM86FP, LINC00674
